PMC6148320 F2
Homo sapiens, Enrichr library PFOCR Pathways 2023

Study: PMC6148320
Set type: genes read from a pathway figure of a published paper
Resource: https://pfocr.wikipathways.org/

Genes (9):
ATG7, CDX2, HP, MUC2, MYD88, NLRP3, NOD2, TRAF6, ULK1
